Organism: Danio rerio
Source: Alliance of Genome Resources disease annotations
Evidence codes: IEA electronic annotation

Associated genes (2):
- cacna2d4b (calcium voltage-gated channel auxiliary subunit alpha2delta 4b): implicated via orthology, IEA based on CACNA2D4 (Hsa)
- cacna2d4a (calcium voltage-gated channel auxiliary subunit alpha2delta 4a): implicated via orthology, IEA based on CACNA2D4 (Hsa)

Disease: retinal cone dystrophy 4
A cone dystrophy that has material basis in homozygous mutation in the CACNA2D4 gene on chromosome 12p13.
Identifier: DOID:0081023
Synonyms: CACNA2D4-RELATED CONDITION; CACNA2D4-RELATED DISORDERS; CACNA2D4-RELATED RETINOPATHY; RCD4
Parent terms: is a cone dystrophy; is a retinitis pigmentosa
